Organism: Homo sapiens
Source: ChEA3 tissue library, innate immunity
Content: genes co-expressed with the factor in samples of this tissue

Co-expressed genes (300):
FOSB, PER1, NR4A2, NRARP, ZNF331, TAMALIN, NR4A1, KLF4, ZFP36, ENHO, EEIG2, CHMP1B, RARA, ARL4C, AC104650.1, MKNK2, BHLHE40, RP13-228J13.6, OXCT2P1, TENT4B, CFAP144P2, RP13-228J13.8, AIFM3, RP11-271K11.1, GALR2,
MS4A4E, RGS1, LTB4R2, AMPD2, KLF10, CASQ1, SIGLEC20P, ERMN, FOS, MCL1, CCNH, RP1-99E18.2, TSPOAP1, TLE3, RNF166, SYAP1, MSLN, GABARAPL1, ZXDC, MNT, CHD1, SH2B3, FBXW4P1, PDE2A, CXCR4,
RELT, GNA13, RBM39, CHN2, AC125232.1, ZNF503, ARRDC2, SH3TC1, PAK1, CERK, JOSD1, RP11-427P5.3, RPL32P1, HSPE1P26, MIDN, ATP5MC1P1, CNTF, CLK1, CCNL1, CYP2S1, CASP9, UTF1, TRAK1, FBXO33, ARF6,
CH507-42P11.8, PRMT2IP, RAVER2, LRRC70, ZNF516, ID1, TLR3, PRDX3P1, RGS17P1, PLEKHG2, RP11-9M16.3, RP13-15M17.1, SPOPL, RASD2, PHACTR1, MAPK8IP3, RP11-613F22.6, FLT3, MYO15B, HMGN1P3, TRMT6, USP32P3, PLCB2, AVPR2, SIRT1,
CCDC6, EIF2AK4, CSRNP1, SLC4A3, TAS1R1, TOB1, KLF11, KLHL15, GRK2, NRROS, APAF1, RPLP1P13, RIN3, TCEA3, MOAP1, HLA-DPA2, PIP4P1, RCC2, PPM1F, CDS1, DDIT3, HAPSTR1, CASKP1, C11orf21, COL6A4P2,
HIC1, NANOGP4, TTC7A, ZNF703, MYLIP, OTULIN, AKAP17A, RP11-95I19.1, SLC12A9, SIK1, RCOR1, WDFY2, CHRM4, JUND, CIITA, RASGRP2, SRSF7, VIPR1, ZNF469, UVRAG, RP11-253I19.4, HHEX, PRMT9, HECA, ICOSLG,
BIN1, MAP4K1, HSPE1P18, MAML3, COTL1, STK17B, PREX1, TOP1MT, FBXW7, CCDC88B, AC092881.1, FOSL2, NR1D2, MALT1, CEP131, DAGLB, MLLT10, ANKRD13D, JMJD1C, MSL2, FMNL1, RP1-229K20.5, RELCH, IRF2BP2, AKNA,
AC018867.1, STIM2, SEC14L1, HNRNPA1P49, GNAQ, RNF139, NFATC2, BICD2, ID2, PTP4A2, KMT5A, SNAI1, PPP4R3A, CNPPD1, RGL2, TNK2, ZNF628, RP11-631M6.3, ELOCP19, RP11-534L6.3, DEPTOR, SNX30, KLF3, PLEC, PAXBP1,
RP11-19P22.10, RP11-437B10.1, GRAMD4, SMG1P2, NDEL1, KLHL22, RBM38, OXSR1, RHOXF1, MAT2A, RP11-168J18.6, RAP2B, CCSER1, RBM44, RP13-228J13.10, UNC119, BCLAF1, CHKA, C1orf162, ZNF362, ADGRG6, OVGP1, PLK2, RASGRP4, DNMBP,
SMAD6, APPL2, C17orf107, U2AF1, RANBP2, SLC26A1, RPL9P29, HIP1, ZBED3, USP32P2, SPTY2D1, MTND3P23, AC006195.2, BICD1P1, GPR183, HLA-DPB1, CHMP4BP1, PLEKHM1P1, LDB1, CD74, TATDN2, CTD-2545G14.2, OXCT2, HLA-DQB1, MPP7,
PHGR1, NUTM2E, LINGO3, ZBTB21, TGFBRAP1, TENT5C, CCNY, KCNC3, FBXO41, CAMK2G, OR6C76, ZBTB1, RP11-110I1.5, ZNF10, PPP3R1, SUGP2, TACC1, HOXA5, DOCK2, PLCL2, TRA2B, HACD4, TDRD10, NSMF, PACS2,
FAM156A, RASGEF1A, ZFAND5, KLF13, MYADM, KDM2A, SP3, DISC1, CELA2B, PKD1P1, SRP68P3, DEF6, CSNK1G2, SCARF2, LDLRAD2, RP11-158M2.6, NISCH, UBN1, USP4, UBE2FP3, EXOC3, SF1, ARHGEF1, TADA2B, RREB1

Transcription factor: GZF1 (GDNF inducible zinc finger protein 1)
